# positive regulation of Wnt signaling pathway, planar cell polarity pathway

Organism: Mus musculus
Source: Gene Ontology annotations
Aspect: biological process
Evidence codes: IBA biological aspect of ancestor; IDA direct assay; IEA electronic annotation; IGI genetic interaction; IMP mutant phenotype; ISO sequence orthology

Any process that activates or increases the frequency, rate or extent of Wnt signaling pathway, planar cell polarity pathway.

Genes annotated directly (8):
- Plekha4 (pleckstrin homology domain containing A4): involved in, IBA; ISO
- Abl2 (ABL proto-oncogene 2, non-receptor tyrosine kinase): acts upstream of or within, IGI with Abl1 PMID:20837657 | involved in, IEA
- Gpc3 (glypican 3): acts upstream of or within, IMP (positively regulates Wnt signaling pathway, planar cell polarity pathway) PMID:15537637; ISO
- Abl1 (Abl proto-oncogene 1, non-receptor tyrosine kinase): acts upstream of or within, IGI with Abl2 PMID:20837657 | involved in, IEA
- Nkd1 (naked cuticle 1): involved in, IDA PMID:11274398
- Ankrd6 (ankyrin repeat domain 6): acts upstream of or within, IDA PMID:19591803
- Mllt3 (myeloid/lymphoid or mixed-lineage leukemia; translocated to, 3): acts upstream of or within, ISO
- Dab2 (disabled 2, mitogen-responsive phosphoprotein): involved in, ISO

Identifier: GO:2000096
Synonyms: positive regulation of PCP pathway; positive regulation of Wnt receptor signaling pathway, planar cell polarity pathway; positive regulation of Wnt receptor signalling pathway, planar cell polarity pathway; positive regulation of Wnt-activated signaling pathway, planar cell polarity pathway
Parent terms: is a positive regulation of non-canonical Wnt signaling pathway; is a regulation of Wnt signaling pathway, planar cell polarity pathway
Regulates: positively regulates Wnt signaling pathway, planar cell polarity pathway
